# hsa-miR-3120-5p

Organism: Homo sapiens
Source: Harmonizome dataset TargetScan Predicted Nonconserved microRNA Targets
Set type: microRNA
Association: target gene-microRNA associations predicted using nonconserved miRNA seed sequences
Measurement: association by computational motif search

Genes (553):
NDRG3, ZNF140, CEP72, TRIP11, AKR1D1, ZSWIM7, ZXDA, COL24A1, GSAP, SEM1, CHRNB3, IFNG, BRAP, RASGRF2, ANGPTL1, SLC22A15, EIF2AK4, POU2F3, SMN1, SMN2, CIAO2A, ZKSCAN1, CEP250, ZNF549, LAYN,
ASPN, FAM20B, PLA2R1, SMYD2, SLC25A36, PROSER1, MCM8, FAM50B, CNTF, DQX1, STK10, PIGH, ST13, DCTN5, EPHA3, FAM135A, CCNC, PROCR, LOC100130357, CCDC179, SERINC3, GSC, ADAM7, PRF1, PALLD,
MSTO1, IRF1, CREB3L3, SLC25A13, FBXO45, ZDHHC12, GNB4, CRH, MOCS2, QRICH1, AKR7L, ZNF527, TAS2R13, FCGR1A, BCL2, PER3, STX18, ATP11C, DNAJB12, SEC63, PALB2, FBXO8, CALHM5, SEPTIN8, TMTC2,
LMX1B, KMT2C, GORAB, ANKLE2, ACP2, MEOX1, PDE4B, GOLPH3, ATXN2L, GLT8D1, DUSP26, BDP1, PLIN2, ITGAM, CST3, TNFSF8, RNF149, AGER, SRSF10, MFAP3L, AKTIP, ALKAL2, ZNF337, FSIP1, GNB1,
EPM2A, FOXJ1, PHF21B, RPH3A, DOCK3, GJA4, TBX15, TNFSF14, MICOS10, COG6, ZC3H18, NFX1, WHRN, DRC3, TNFRSF9, PLSCR4, MTERF4, RNF4, FAM78A, S1PR5, GRIN2B, LIN54, TMEM184C, ENSA, KCNJ9,
CCR7, SP140L, NTM, STAT5B, SH3BP4, NIN, TMEM192, CST1, CST4, SVOP, RIBC1, MYH9, BASP1, TUBGCP5, RASSF1, ARHGAP11A, RABEP1, GABRA2, PLA2G4D, MCPH1, VMAC, LHFPL6, BCKDK, BACH1, SH3PXD2B,
IL12B, RNF220, ROGDI, CHUK, CIAPIN1, RILPL1, CD160, NEU3, SLAMF7, TCL1A, RNMT, IGSF9, COTL1, ATP9B, KDM3A, NR2F6, CUEDC1, CAMKK2, CHST12, CT62, EBF4, NEK6, GPR156, REM1, NID1,
TNIK, SLCO3A1, RAPGEF1, LY6K, RBP3, UBXN10, GRIN3B, TNFRSF10C, SURF6, SPPL2B, FGA, RBM38, GLS2, SYNDIG1, SGCB, PUS7L, SLC41A1, PCDH10, COL18A1, SNU13, HM13, GYPC, ATN1, ZNF25, CCSER1,
CSMD2, UNC13D, MTRF1, CCL4, KATNAL2, PPP1R18, STT3A, ZNF470, ANKS6, ADPRS, SENP2, PLGLB1, PNKD, ADCY6, PLGLB2, ANXA11, FAM149A, SLC1A3, MPC2, SCAMP1, DUSP14, PAPOLB, ZNF480, CTIF, PDZD4,
IQCK, ATOX1, GCNT2, FGF2, TC2N, GRID2IP, PROX1, ZNF559-ZNF177, ESS2, ARHGEF3, STS, PEX19, SEC23A, FLJ45513, LMAN1, MYPN, SYNM, ENPP4, MAGEE2, PDE1A, DYM, CRY1, CAVIN2, HS2ST1, EDNRA,
CNTLN, SNX33, ANXA8, FNDC5, KIFC2, PREX2, ANXA8L1, ZNF177, TM9SF3, AGRN, NTSR1, PPM1A, SOCS5, TTPA, C8orf76, MOSPD1, COL15A1, SIRAL1, TNFRSF19, DHX40, FNIP1, CCDC24, SCN2B, PLAA, ITGA3,
OLR1, GFI1B, RPP30, TLL1, FAP, TMEM151B, KDM8, OCRL, MFAP5, PLIN1, MAN2A2, MTUS2, TMEM80, SYNPO2L, KIF1B, SPINT1, SEMA3B, PARD3B, CRISPLD2, MPP7, RNF182, TRAK1, TMPRSS11F, EPHB1, LAMP2,
VPS36, DPYSL5, MIS18BP1, CTSB, MRS2, NR4A3, KANSL3, IL5RA, FCF1, C10orf55, DBT, SLC13A1, COPS7B, AQP2, BORCS8, FXYD3, NACC2, PHAX, DENND4A, NTN4, SSTR1, KSR1, HLA-DPB1, PLA2G4E, F5,
LSM8, FOXK1, TERF2IP, FOXRED1, PPP1R15B, CPLX3, MAPK9, VWA1, PIAS3, SLC25A30, GALNS, SNRPE, CCDC47, IFIT5, MEST, ZIC4, VBP1, CLMN, C3orf70, TCF21, MPPED2, ITK, HSF1, PAK1IP1, TREM1,
COL4A5, CYTIP, ACP1, N4BP3, XPNPEP2, MUC6, SPMIP8, OAT, SETX, KIRREL3, JTB, ILF3, THBD, TRIM25, RALGAPA2, RITA1, ME2, ENPP6, DLG5, CASC3, ZNF510, ANKS3, MTURN, DDX56, PSMA5,
SIGLEC15, LSS, MSRB3, ZKSCAN8P1, NFS1, HIF1A, BAIAP2, CHMP4B, ERO1B, LRRC59, TLX1, SYNC, C6orf89, ADAMTS16, TCF3, LHX1, RUMY1, TUFM, CFHR3, CAV2, MSANTD3, DSCAML1, MATCAP2, ESRP2, CYB561,
ALDH1L2, MAPK3, NUP43, FYB1, PRR15L, AMER3, GPM6B, LAMA3, RBM25, ZDHHC15, CALHM3, POC1B, SLC6A8, DIRAS2, PPP1R9B, CASQ2, CLMP, DEFB132, SLC71A1, IKBKB, TMOD1, DNALI1, SPRING1, FNDC3A, OPRL1,
CPNE3, STMP1, ST6GALNAC2, CEACAM8, SENP6, TTC13, ACBD4, TBCK, ACLY, N4BP2, DPY19L3, ZC3HAV1, LYNX1, SIGMAR1, DOCK4, CCDC93, ARHGAP32, HSPE1-MOB4, USP20, WNT5A, ADAMTS2, DAW1, CHRNB4, ZNF507, KNDC1,
IQSEC1, XPO7, MED1, MOB4, LRRIQ3, NTNG1, ZNF341, GPATCH2L, PRIMA1, PLN, GRAP, ZNF197, RBM27, KLF15, CSKMT, MACROD2, SLC17A4, CDIN1, MKRN1, CREG2, TRAPPC2, RAB36, SLC1A1, VSIG4, AP5B1,
ZYG11A, SLK, ADARB2, DPY19L4, WBP1L, DAB2, ENTPD1, LRAT, KCNK16, GRIN1, DDX23, RUFY2, CCDC9B, RBM4, XPNPEP3, NAMPT, SH3RF1, XYLT2, RC3H1, KLHL30, HECTD4, TMCO6, NSD1, HOXD13, ABCG2,
HNRNPUL2, PDLIM4, DCUN1D4, GSTM3, APOL3, ZNF169, NALF1, KIFBP, ATP2A2, PRDM15, DPH2, GFI1, FAM3A, PHF24, C1orf115, BOK, FKBP7, BOC, SELENOI, TKFC, TGFB3, SOX13, ERVV-2, PHF20L1, GALNT6,
PDHA1, SEC14L4, CIDEB, RAB39B, CLEC4F, IFNLR1, ZNF816-ZNF321P, ZNF573, ZFP1, S100B, SPATA31D4, SPATA31D3, ZRANB1, SP100, RNF222, PSG5, PSG3, DNAH5, CAPN14, ZNF514, SCARA3, ROCK1, AGPAT5, SULT4A1, DMRTA2,
LOC401052, REXO2, TTLL12

Link: http://www.targetscan.org/cgi-bin/targetscan/vert_70/targetscan.cgi?mirg=hsa-miR-3120-5p
